# GPHN

Organism: Homo sapiens
Source: Harmonizome dataset Pathway Commons Protein-Protein Interactions
Set type: interacting protein
Association: protein-protein associations from low-throughput or high-throughput protein-protein interaction data
Measurement: association by data aggregation

gephyrin. This gene encodes a neuronal assembly protein that anchors inhibitory neurotransmitter receptors to the postsynaptic cytoskeleton via high affinity binding to a receptor subunit domain and tubulin dimers. In nonneuronal tissues, the encoded protein is also required for molybdenum cofactor biosynthesis. Mutations in this gene may be associated with the neurological condition hyperplexia and also lead to molybdenum cofactor deficiency. Numerous alternatively spliced transcript variants encoding different isoforms have been described; however, the full-length nature of all transcript variants is not currently known. [provided by RefSeq, Jul 2008] (NCBI Entrez Gene Database, 10243)

Genes (200):
GLA, AHCYL2, PIGR, EPB41L3, TP53BP1, DYNC2I2, TUBA4A, ARHGEF9, USP39, MPO, TBC1D4, KRT36, RAD54L2, PPP2CA, ZMYM2, SLX4, MTA2, NEK9, CTTNBP2NL, RCOR1, FBXO38, PRPF8, ZNF609, KRT8, MORC3,
ANKRD17, HDAC2, KANK2, PPP2CB, DSG1, NAA38, MRPL44, PIN1, RRBP1, STRN, PAAF1, RNF138, MASTL, ZMYM3, STRIP1, MRPL15, GPATCH4, SDE2, CNN3, DYNLL1, DNAJC9, SKP1, GALK1, LRRC1, PARP1,
DMWD, DNAJB1, MTOR, MEPCE, PPP4R1, N4BP2L2, TK1, GPN3, PIP, UBC, ZMYM4, GLRB, DDX23, MRPL9, PFDN1, RANGAP1, PPP2R2C, FXR2, PFN1, OAT, SACK1D, MICU1, ENAH, AMBRA1, FARSB,
PRPF31, CWC15, UBR5, MRPS11, ARB2A, NPEPPS, SPATS1, SPTAN1, STRN3, PDCD10, GYS1, TLK1, SPAG5, DDX24, CSNK2B, HOXB9, PDCD2L, DYNC1I2, STRN4, PRKAR2A, TLK2, FTO, KRT85, PRPF3, MRPL41,
ZNF282, CSNK2A1, LSM4, POLR2G, PFDN4, LARP7, DEFA1, MYCBP, DYNC1LI1, NUP93, MRPL58, ACADVL, GFM1, EML3, PRP4K, ALKBH2, PEX5, AASDHPPT, CHEK1, NUP188, TRPS1, SLX1B, SART1, SNRNP40, MOG,
LSM2, SCRIB, PFDN6, MRPS21, SLC5A3, C11orf58, GFM2, KNSTRN, HRNR, KHDRBS1, SNRNP27, CIZ1, TXNL4A, TUT1, PPP2R1A, NMD3, LSM7, DYNLL2, PRPF4, PSME3IP1, GNPAT, RCOR3, KRT31, FLNC, DYNC1LI2,
CTTN, KDM1A, DYNC2I1, TCOF1, AKAP11, TUBA1A, GABARAP, KANK1, KRT33B, GLCCI1, DYNC1H1, MTPAP, NRDC, CREB3L2, HMMR, MRPS31, HOXC9, PFDN5, ROCK2, KDM5B, PCK1, LSM6, MRPS16, OTUD4, BAG5,
PPIH, HCFC1, PLS3, UBA5, DEPDC7, PARK7, PRPF6, UBE2O, VBP1, BRCC3, PPP2R2D, MOB4, DCAF7, ATG7, TTLL12, DYNLRB1, RNH1, RBM42, AGGF1, IFFO2, PPM1G, STK25, HNF4A, LTF, FBXO30

Link: http://www.ncbi.nlm.nih.gov/gene/10243
